GO term: adenine transport
Species: Aspergillus nidulans FGSC A4
Database: Gene Ontology annotations
Description: The directed movement of adenine, 6-aminopurine, into, out of or within a cell, or between cells, by means of some agent such as a transporter or pore.
Identifier: GO:0015853
Synonyms: adenine transmembrane transport
Parent terms: is a purine nucleobase transport
Aspect: biological process
Evidence codes: IBA biological aspect of ancestor

Genes annotated directly (1):
- azgA (protein azgA): involved in, IBA
